GO term: regulation of mitochondrial transcription
Species: Rattus norvegicus
Database: Gene Ontology annotations
Description: Any process that modulates the frequency, rate or extent of transcription occurring in the mitochondrion.
Identifier: GO:1903108
Synonyms: regulation of transcription from mitochondrial promoter
Parent terms: is a regulation of DNA-templated transcription; is a regulation of mitochondrial gene expression
Regulates: regulates mitochondrial transcription
Child terms with annotated genes: positive regulation of mitochondrial transcription (3)
Aspect: biological process
Evidence codes: IBA biological aspect of ancestor; IEA electronic annotation; ISO sequence orthology; ISS sequence or structural similarity

Genes annotated directly (7):
- Kansl1 (KAT8 regulatory NSL complex subunit 1): involved in, ISO
- Kansl3 (KAT8 regulatory NSL complex subunit 3): involved in, ISS; ISO
- Kat8 (lysine acetyltransferase 8): involved in, ISS; IEA; ISO
- Mettl4 (methyltransferase 4, N6-adenosine): involved in, ISO
- Mterf3 (mitochondrial transcription termination factor 3): involved in, IBA
- Mtres1 (mitochondrial transcription rescue factor 1): involved in, IBA; IEA; ISO
- Thap11 (THAP domain containing 11): acts upstream of or within, ISO

Further genes annotated to more specific terms (3):
Prkaa1 Sirt3 Tefm
